Gene set: cell death variant
Species: Caenorhabditis elegans
Database: WormEnrichr library Phenotype AutoRIF Predicted zscore
Set type: genes predicted for the term from their co-expression with genes already linked to it

Genes (199):
F44G4.7, dop-5, apt-9, cha-1, glc-3, cdka-1, cmk-1, glr-5, unc-2, unc-14, dop-2, acr-2, F10E7.9, unc-10, kcnl-1, abts-3, F43C9.2, F20D6.8, F20A1.4, lge-1, nca-2, ZK721.3, klp-13, xbx-9, clh-2,
T27A10.2, clip-1, pll-1, lim-9, lgc-58, lgc-57, tbc-16, rga-6, seb-3, ZK54.3, R13H7.2, ser-2, egl-21, gnrr-4, madd-4, jnk-1, lron-14, srd-27, R02D5.6, pde-1, unc-80, klp-4, mec-18, flp-9, W05F2.7,
lron-6, pitp-1, gar-1, lgc-36, qui-1, nmr-2, cest-19, ins-30, oig-5, F32B5.7, tbc-8, lgc-38, lgc-39, C06E7.2, pde-4, H10E21.5, K09E4.4, dop-3, dmsr-8, C26D10.6, slo-2, unc-13, rbf-1, F28E10.1, ilcr-1,
snt-4, nlp-50, snet-1, acr-12, F54G2.1, nmr-1, srsy-2, gbb-2, daf-37, plc-1, ZC581.9, kcc-2, pdfr-1, mec-7, H11E01.3, mec-1, rgs-6, npr-18, sbt-1, sphr-1, unc-104, pghm-1, sipa-1, kvs-2, rimb-1,
nhr-158, mfsd-6, C34B4.3, trk-1, osm-10, K05F1.6, twk-43, nlp-99, amt-3, shk-1, drn-1, lron-5, T06G6.3, daf-7, npr-27, F21D12.3, pgal-1, flp-19, lgc-56, tyra-3, nssp-52, nlp-14, ncx-4, nlp-21, tmem-132,
npr-16, kcnl-3, frpr-2, mec-9, gar-2, unc-25, ZC443.4, cle-1, mec-17, del-1, exp-2, unc-18, gcy-32, unc-79, F57C7.4, mpz-1, npr-29, W02C12.2, mtd-1, unc-41, DH11.5, F23D12.3, npr-28, npr-2, nrsn-1,
unc-77, jip-1, kin-1, unc-9, pdf-1, zig-2, deg-3, unc-46, T28D6.5, acy-2, tbc-18, nep-11, T12A7.2, ins-3, Y106G6G.2, dyn-1, flp-1, twk-17, unc-58, scd-2, ZK1067.4, gcy-18, K02F2.5, B0222.1, F02C12.2,
arcp-1, irk-1, cpna-5, cal-4, nhr-1, nlp-17, snn-1, glb-24, C02B8.3, frm-8, lgc-4, Y73F8A.5, cab-1, glr-1, mec-12, nrx-1, ubc-17, tag-180, ida-1, gpr-158, unc-16, lron-4, dgk-5, lite-1
